Disease: Decreased serum ceruloplasmin
Species: Homo sapiens
Database: DisGeNET, all sources
UMLS: C0240997
Class: Finding

Score 0.1 to 0.3 (12):
- ATP6AP1 (ATPase H+ transporting accessory protein 1)
- ATP7A (ATPase copper transporting alpha)
- ATP7B (ATPase copper transporting beta)
- AP1S1 (adaptor related protein complex 1 subunit sigma 1)
- CP (ceruloplasmin)
- PGK1 (phosphoglycerate kinase 1)
- POLG (DNA polymerase gamma, catalytic subunit)
- SLC33A1 (solute carrier family 33 member 1)
- COG2 (component of oligomeric golgi complex 2)
- VMA22 (vacuolar ATPase assembly factor VMA22)
- VMA12 (vacuolar ATPase assembly factor VMA12)
- SLC25A42 (solute carrier family 25 member 42)
